GOBP_NEGATIVE_REGULATION_OF_INTRACELLULAR_ESTROGEN_RECEPTOR_SIGNALING_PATHWAY
Homo sapiens, MSigDB 2026.2.Hs, GO biological process

negative regulation of intracellular estrogen receptor signaling pathway

Exact source: GO:0033147

Members (13):
STRN3 VPS11 CNOT1 VPS18 CNOT2 CDK12 ZNF366 LBH KANK2 BRCA1 ISL1 CNOT9 TP63
